microRNA set: embryonic brain development (GO:1990403)
Species: Mus musculus
Database: miEAA, GO Annotations indirect mature

microRNAs (31):
mmu-miR-327 mmu-miR-324-3p mmu-miR-185-5p mmu-miR-9-5p mmu-miR-149-5p mmu-miR-15a-5p mmu-miR-568 mmu-miR-1948-3p mmu-miR-34b-5p mmu-miR-17-5p mmu-miR-98-5p mmu-miR-320-3p mmu-miR-680 mmu-miR-146a-5p mmu-miR-434-3p mmu-let-7b-5p mmu-miR-3085-3p mmu-miR-3470a mmu-miR-706 mmu-miR-690 mmu-miR-19b-3p mmu-miR-124-3p mmu-miR-203-5p mmu-miR-3064-5p mmu-miR-539-5p
mmu-miR-669f-3p mmu-miR-340-5p mmu-miR-26a-5p mmu-miR-200a-3p mmu-miR-148a-3p mmu-miR-3087-3p
